Relations of Homo sapiens HMGXB4 in MSigDB transcription factor motif sets, through Pathway Commons

HMGXB4 has its expression controlled by E2F1; E2F4; HIF1A; LEF1; RB1; TFDP1; TFDP2; YY1.